Set: Blood-nampt Neutrophil
Species: Homo sapiens
Database: Enrichr library Tabula Sapiens
Set type: marker genes of a cell type
Resource: https://tabula-sapiens-portal.ds.czbiohub.org/

Genes (97):
ACTG1, ALOX5AP, ALPL, ANXA3, AQP9, ARHGDIB, ARLN, ARPC2, ARPC3, ATP5F1E, B2M, BASP1, BCL2A1, C1orf162, CD63, CDKN2D, CEBPB, CLEC4E, CLIC1, COTL1, CSF3R, CST7, CTSS, CYBA, CYSTM1,
EFHD2, FCER1G, FCGR2A, FOLR3, FOS, FPR1, FTH1, FTL, FYB1, GAPDH, GCA, GMFG, GPSM3, GYG1, H3-3A, H3-3B, HLA-A, HLA-B, HLA-C, HLA-E, IDI1, IFITM2, IL1R2, IQGAP1, ITM2B,
LILRA5, LITAF, MMP9, MNDA, MT-ATP6, MT-CO1, MT-CO2, MT-CO3, MT-ND1, MT-ND2, MT-ND3, MT-ND4, MYL12A, MYL6, NAMPT, NFKBIA, OAZ1, PNRC1, PROK2, PTPRC, PYGL, RHOG, RPS9, S100A11, S100A12,
S100A4, S100A6, S100A8, S100A9, SDCBP, SERPINA1, SERPINB1, SH3BGRL3, SH3GLB1, SLC25A37, SLC2A3, SRGN, STXBP2, TALDO1, TIMP1, TMSB4X, TPT1, TSPO, TXNIP, TYROBP, UBALD2, VIM
